Organism: Homo sapiens
Source: Harmonizome dataset Pathway Commons Protein-Protein Interactions
Set type: interacting protein
Association: protein-protein associations from low-throughput or high-throughput protein-protein interaction data
Measurement: association by data aggregation

Genes (186):
AAR2, ACTR3, AHCTF1, AHNAK, ANAPC1, ANAPC2, ANAPC4, ANAPC7, ANXA4, ANXA8, ANXA8L1, ARF4, AURKB, B9D2, BIRC5, BSG, BUB1, BUB1B, BUB3, C1QBP, CA2, CAMK2A, CAPZA2, CCNA2, CCNB1,
CCNB2, CCNO, CDC20, CDC23, CDC25C, CDC27, CDCA5, CDCA8, CDK1, CDK17, CDK5, CDKN1B, CDKN1C, CENPA, CENPE, CENPF, CENPH, CENPI, CENPK, CENPL, CENPM, CENPN, CENPO, CENPP, CENPQ,
CENPS, CENPT, CKAP5, CKS1B, CKS2, CLASP1, CLASP2, CLIP1, CORO1C, CPS1, DDX5, DECR1, DSN1, DYNC1H1, EFTUD2, EIF4A1, ERCC6L, EZR, FOLR1, GDI2, GNAI2, GNB1, GNB2, GNB4, HNRNPA1,
HNRNPA1L2, HNRNPU, IDE, INCENP, IQGAP1, ITGB3BP, KIF18A, KIF24, KIF2A, KIF2B, KIF2C, KNL1, KNTC1, MAD1L1, MAD2L1, MAPK1, MAPRE1, MIS12, MISP, NDC80, NDE1, NDEL1, NEXN, NSL1, NSUN2,
NUDC, NUF2, NUP107, NUP133, NUP160, NUP37, NUP43, NUP85, NUP98, PAFAH1B1, PALM2AKAP2, PDLIM7, PDS5A, PDS5B, PGK1, PHGDH, PJA1, PKM, PKMYT1, PLK1, PMF1, PPIA, PPL, PPP1CA, PPP1CC,
PPP1R12A, PPP2CA, PPP2CB, PPP2R1A, PPP2R1B, PPP2R5A, PPP2R5B, PPP2R5C, PPP2R5D, PPP2R5E, PRKACA, PRPF8, PTTG1, RAD21, RANBP2, RANGAP1, RCC2, RFFL, RPS27, SEC13, SEH1L, SERPINB5, SGO1, SGO2, SKA1,
SKA2, SKP1, SKP2, SMC1A, SMC3, SNRNP200, SNRNP40, SPC24, SPC25, SPDL1, SPECC1, SPRR2A, SPRR2B, SPRR2E, SPTBN2, SSBP1, STAG1, STAG2, SVIL, TAOK1, TJP1, TMOD3, TRIM29, TRIM55, TRIM63,
TYMP, UBC, USP21, USP28, VCP, WAPL, WEE1, XPO1, ZW10, ZWILCH, ZWINT

Gene list: ESPL1
extra spindle pole bodies homolog 1 (S. cerevisiae). Stable cohesion between sister chromatids before anaphase and their timely separation during anaphase are critical for chromosome inheritance. In vertebrates, sister chromatid cohesion is released in 2 steps via distinct mechanisms. The first step involves phosphorylation of STAG1 (MIM 604358) or STAG2 (MIM 300826) in the cohesin complex. The second step involves cleavage of the cohesin subunit SCC1 (RAD21; MIM 606462) by ESPL1, or separase, which initiates the final separation of sister chromatids (Sun et al., 2009 [PubMed 19345191]).[supplied by OMIM, Nov 2010] (NCBI Entrez Gene Database, 9700)
Link: http://www.ncbi.nlm.nih.gov/gene/9700
